# severe acute respiratory syndrome

Organism: Danio rerio
Source: Alliance of Genome Resources disease annotations
Evidence codes: IEA electronic annotation

A Coronavirus infectious disease that results in infection located in respiratory tract, has material basis in Severe acute respiratory syndrome coronavirus (SARS-CoV or SARS-CoV-1), a subtype of Betacoronavirus pandemicum, which is transmitted by droplet spread of respiratory secretions, transmitted by ingestion of contaminated food, or transmitted by fomites. The infection has symptom fever, has symptom headache, has symptom body aches, has symptom dry cough, and has symptom hypoxia.

Associated genes (83):
- mhc1zea (major histocompatibility complex class I ZEA): implicated via orthology, IEA based on HLA-B (Hsa)
- fshb (follicle stimulating hormone subunit beta): marker via orthology, IEA based on FSHB (Hsa), LHB (Hsa)
- ccl35.2 (chemokine (C-C motif) ligand 35, duplicate 2): implicated via orthology, IEA based on CCL5 (Hsa) | marker via orthology, IEA based on CCL5 (Hsa)
- mhc2dab (major histocompatibility complex class II DAB gene): implicated via orthology, IEA based on HLA-DRB1 (Hsa)
- anpepa (alanyl (membrane) aminopeptidase a): marker via orthology, IEA based on ANPEP (Hsa)
- mhc1uma (major histocompatibility complex class I UMA): implicated via orthology, IEA based on HLA-B (Hsa)
- itga2b (integrin subunit alpha 2b): marker via orthology, IEA based on ITGA2B (Hsa)
- hp (haptoglobin): marker via orthology, IEA based on HP (Hsa)
- zgc:174259 (zgc:174259): marker via orthology, IEA based on SERPINA3 (Hsa)
- serpina1l (serine (or cysteine) proteinase inhibitor, clade A (alpha-1 antiproteinase, antitrypsin), member 1, like): marker via orthology, IEA based on SERPINA3 (Hsa)
- c5ar1 (complement C5a receptor 1): marker via orthology, IEA based on C5AR1 (Hsa)
- pecam1b (platelet and endothelial cell adhesion molecule 1b): marker via orthology, IEA based on PECAM1 (Hsa)
- mhc2d8.45b1 (major histocompatibility complex class II d8.45b1): implicated via orthology, IEA based on HLA-DRB1 (Hsa)
- cd9b (CD9 molecule b): marker via orthology, IEA based on CD9 (Hsa)
- cd68 (CD68 molecule): marker via orthology, IEA based on CD68 (Hsa)
- il6 (interleukin 6 (interferon, beta 2)): marker via orthology, IEA based on IL6 (Hsa); IEA based on IL6 (Hsa), Il6 (Rno)
- serpina7 (serpin peptidase inhibitor, clade A (alpha-1 antiproteinase, antitrypsin), member 7): marker via orthology, IEA based on SERPINA3 (Hsa)
- anpepb.1 (alanyl aminopeptidase, membrane b, tandem duplicate 1): marker via orthology, IEA based on ANPEP (Hsa)
- igf1 (insulin like growth factor 1): marker via orthology, IEA based on IGF1 (Hsa)
- tshba (thyroid stimulating hormone subunit beta a): marker via orthology, IEA based on TSHB (Hsa)
- serpina1 (serpin peptidase inhibitor, clade A (alpha-1 antiproteinase, antitrypsin), member 1): marker via orthology, IEA based on SERPINA3 (Hsa)
- gh1 (growth hormone 1): marker via orthology, IEA based on GH1 (Hsa)
- fgf7 (fibroblast growth factor 7): marker via orthology, IEA based on FGF7 (Hsa)
- mhc1zba (major histocompatibility complex class I ZBA): implicated via orthology, IEA based on HLA-B (Hsa)
- cd4-1 (CD4-1 molecule): marker via orthology, IEA based on CD4 (Hsa)
- pomca (proopiomelanocortin a): marker via orthology, IEA based on POMC (Hsa)
- c1qb (complement C1q B chain): marker via orthology, IEA based on C1QB (Hsa)
- zgc:174260 (zgc:174260): marker via orthology, IEA based on SERPINA3 (Hsa)
- ace2 (angiotensin converting enzyme 2): implicated via orthology, IEA based on ACE2 (Hsa)
- casp3a (caspase 3, apoptosis-related cysteine peptidase a): marker via orthology, IEA based on CASP3 (Hsa)
- mhc2dga (major histocompatibility complex class II DGA gene): marker via orthology, IEA based on HLA-DRA (Hsa)
- anpeplb (alanyl aminopeptidase, membrane like b): marker via orthology, IEA based on ANPEP (Hsa)
- anpepla (alanyl aminopeptidase, membrane like a): marker via orthology, IEA based on ANPEP (Hsa)
- casp3b (caspase 3, apoptosis-related cysteine peptidase b): marker via orthology, IEA based on CASP3 (Hsa)
- nfil3 (nuclear factor, interleukin 3 regulated): marker via orthology, IEA based on NFIL3 (Hsa)
- stat1b (signal transducer and activator of transcription 1b): implicated via orthology, IEA based on Stat1 (Mmu)
- pomcb (proopiomelanocortin b): marker via orthology, IEA based on POMC (Hsa)
- si:busm1-194e12.8 (si:busm1-194e12.8): marker via orthology, IEA based on HLA-DRA (Hsa)
- irf3 (interferon regulatory factor 3): marker via orthology, IEA based on IRF3 (Hsa)
- mhc2dgb (major histocompatibility complex class II DGB gene): implicated via orthology, IEA based on HLA-DRB1 (Hsa)
- mhc1zfa (major histocompatibility complex class I ZFA): implicated via orthology, IEA based on HLA-B (Hsa)
- mhc1zja (major histocompatibility complex class I ZJA): implicated via orthology, IEA based on HLA-B (Hsa)
- stat1a (signal transducer and activator of transcription 1a): implicated via orthology, IEA based on Stat1 (Mmu)
- mhc1zda (major histocompatibility complex class I ZDA): implicated via orthology, IEA based on HLA-B (Hsa)
- ifng1 (interferon gamma 1): marker via orthology, IEA based on IFNG (Hsa) | implicated via orthology, IEA based on IFNG (Hsa)
- clcf1 (cardiotrophin like cytokine factor 1): marker via orthology, IEA based on CLCF1 (Hsa)
- mhc1uba (major histocompatibility complex class I UBA): implicated via orthology, IEA based on HLA-B (Hsa)
- cxcl8b.1 (C-X-C motif chemokine ligand 8b, tandem duplicate 1): marker via orthology, IEA based on CXCL8 (Hsa)
- smtlb (somatolactin beta): marker via orthology, IEA based on GH1 (Hsa)
- il12rb1 (interleukin 12 receptor subunit beta 1): implicated via orthology, IEA based on IL12RB1 (Hsa)
- zgc:113828 (zgc:113828): marker via orthology, IEA based on SERPINA3 (Hsa)
- lhb (luteinizing hormone subunit beta): marker via orthology, IEA based on LHB (Hsa)
- ccl35.1 (chemokine (C-C motif) ligand 35, duplicate 1): implicated via orthology, IEA based on CCL5 (Hsa) | marker via orthology, IEA based on CCL5 (Hsa)
- gbgt1l1 (globoside alpha-1,3-N-acetylgalactosaminyltransferase 1, like 1): implicated via orthology, IEA based on ABO (Hsa)
- il10 (interleukin 10): marker via orthology, IEA based on IL10 (Hsa), Il10 (Rno)
- thbd (thrombomodulin): marker via orthology, IEA based on THBD (Hsa)
- casp9 (caspase 9, apoptosis-related cysteine peptidase): marker via orthology, IEA based on CASP9 (Hsa)
- cxcl8b.3 (C-X-C motif chemokine ligand 8b, tandem duplicate 3): marker via orthology, IEA based on CXCL8 (Hsa); IEA based on CXCL8 (Hsa), Cxcl6 (Rno)
- tlr2 (toll-like receptor 2): marker via orthology, IEA based on TLR2 (Hsa)
- plat (plasminogen activator, tissue): marker via orthology, IEA based on PLAT (Hsa)
- tgfb1a (transforming growth factor, beta 1a): marker via orthology, IEA based on TGFB1 (Hsa), Tgfb1 (Rno)
- tnfa (tumor necrosis factor a (TNF superfamily, member 2)): marker via orthology, IEA based on TNF (Hsa)
- gbgt1l9 (globoside alpha-1,3-N-acetylgalactosaminyltransferase 1, like 9): implicated via orthology, IEA based on ABO (Hsa)
- cxcl8a (C-X-C motif chemokine ligand 8a): marker via orthology, IEA based on CXCL8 (Hsa)
- mhc2dbb (major histocompatibility complex class II DBB gene): implicated via orthology, IEA based on HLA-DRB1 (Hsa)
- mhc1zca (major histocompatibility complex class I ZCA): implicated via orthology, IEA based on HLA-B (Hsa)
- ifng1r (interferon gamma related): implicated via orthology, IEA based on IFNG (Hsa) | marker via orthology, IEA based on IFNG (Hsa)
- si:ch211-186e20.7 (si:ch211-186e20.7): marker via orthology, IEA based on SERPINA3 (Hsa)
- prl (prolactin): marker via orthology, IEA based on PRL (Hsa)
- si:dkey-250k15.7 (si:dkey-250k15.7): marker via orthology, IEA based on CEACAM8 (Hsa)
- pecam1a (platelet and endothelial cell adhesion molecule 1a): marker via orthology, IEA based on PECAM1 (Hsa)
- ccl38.6 (chemokine (C-C motif) ligand 38, duplicate 6): marker via orthology, IEA based on CCL2 (Hsa)
- zgc:174904 (zgc:174904): implicated via orthology, IEA based on CLEC4M (Hsa)
- zgc:123107 (zgc:123107): marker via orthology, IEA based on HLA-DRA (Hsa)
- si:dkey-250k15.10 (si:dkey-250k15.10): marker via orthology, IEA based on CEACAM8 (Hsa)
- tgfb1b (transforming growth factor, beta 1b): marker via orthology, IEA based on TGFB1 (Hsa)
- smtla (somatolactin alpha): marker via orthology, IEA based on GH1 (Hsa)
- tnfb (tumor necrosis factor b (TNF superfamily, member 2)): marker via orthology, IEA based on TNF (Hsa)
- prl2 (prolactin 2): marker via orthology, IEA based on PRL (Hsa)
- ccl38.1 (chemokine (C-C motif) ligand 38, duplicate 1): marker via orthology, IEA based on CCL2 (Hsa)
- rab31 (RAB31, member RAS oncogene family): marker via orthology, IEA based on RAB31 (Hsa)
- mhc2dcb (major histocompatibility complex class II DCB gene): implicated via orthology, IEA based on HLA-DRB1 (Hsa)
- cd9a (CD9 molecule a): marker via orthology, IEA based on CD9 (Hsa)

Identifier: DOID:2945
Synonyms: SARS; SARS (Severe Acute Respiratory Syndrome); SARS-CoV infection
Parent terms: is a Coronavirus infectious disease; is a syndrome; is a Respiratory Tract Infections
